# maintenance of animal organ identity

Organism: Bos taurus
Source: Gene Ontology annotations
Aspect: biological process
Evidence codes: IEA electronic annotation

The process in which the identity of an animal organ is maintained. Identity is considered to be the aggregate of characteristics by which a structure is recognized.

Genes annotated directly (2):
- NPHP3 (nephrocystin 3): involved in, IEA
- ADGRV1 (adhesion G protein-coupled receptor V1): involved in, IEA

Identifier: GO:0048496
Parent terms: is a negative regulation of cell differentiation; part of animal organ development
